Organism: Homo sapiens
Source: Gene Ontology annotations
Aspect: biological process
Evidence codes: IBA biological aspect of ancestor; IDA direct assay; IEA electronic annotation; IMP mutant phenotype

Genes annotated directly (16):
- CENPE (centromere protein E): involved in, IMP PMID:23891108; IMP PMID:25395579; IMP PMID:25743205; IMP PMID:25908662
- CENPF (centromere protein F): involved in, IDA PMID:15870278; IBA
- CENPQ (centromere protein Q): involved in, IMP PMID:25395579; IBA
- GEM (GTP binding protein overexpressed in skeletal muscle): involved in, IMP PMID:22964304
- INCENP (inner centromere protein): involved in, IBA
- KIF22 (kinesin family member 22): involved in, IMP PMID:18485706; IMP PMID:25743205
- KIF2B (kinesin family member 2B): involved in, IMP PMID:23891108
- KIF2C (kinesin family member 2C): involved in, IMP PMID:23891108
- MAP1S (microtubule associated protein 1S): involved in, IMP PMID:17234756
- MEIOC (meiosis specific with coiled-coil domain): involved in, IEA
- NDC80 (NDC80 kinetochore complex component): acts upstream of or within, IDA PMID:18940925; IMP PMID:18940925 | involved in, IMP PMID:25743205
- SACK1D (scaffolding CK1 anchoring protein D): involved in, IMP PMID:18485706
- SKA1 (spindle and kinetochore associated complex subunit 1): involved in, IMP PMID:22371557
- SKA3 (spindle and kinetochore associated complex subunit 3): involved in, IMP PMID:22371557
- SPICE1 (spindle and centriole associated protein 1): involved in, IMP PMID:20736305; IBA
- TRAPPC12 (trafficking protein particle complex subunit 12): involved in, IMP PMID:25918224

Further genes annotated to more specific terms (74):
- ABRAXAS1 (abraxas 1, BRCA1 A complex subunit)
- ABRAXAS2 (abraxas 2, BRISC complex subunit)
- ANKRD53 (ankyrin repeat domain 53)
- AURKB (aurora kinase B)
- AURKC (aurora kinase C)
- BECN1 (beclin 1)
- BOD1 (biorientation of chromosomes in cell division 1)
- BUB3 (BUB3 mitotic checkpoint protein)
- CCDC66 (coiled-coil domain containing 66)
- CCNB1 (cyclin B1)
- CDC23 (cell division cycle 23)
- CDCA8 (cell division cycle associated 8)
- CDT1 (chromatin licensing and DNA replication factor 1)
- CENPA (centromere protein A)
- CENPC (centromere protein C)
- CEP57 (centrosomal protein 57)
- CEP57L1 (centrosomal protein 57 like 1)
- CHAMP1
- CHMP1A (charged multivesicular body protein 1A)
- CHMP1B (charged multivesicular body protein 1B)
- CHMP2A (charged multivesicular body protein 2A)
- CHMP2B (charged multivesicular body protein 2B)
- CHMP3 (charged multivesicular body protein 3)
- CHMP4A (charged multivesicular body protein 4A)
- CHMP4B (charged multivesicular body protein 4B)
- CHMP4BP1 (charged multivesicular body protein 4B pseudogene 1)
- CHMP4C (charged multivesicular body protein 4C)
- CHMP5 (charged multivesicular body protein 5)
- CHMP6 (charged multivesicular body protein 6)
- CHMP7 (charged multivesicular body protein 7)
- CUL3 (cullin 3)
- DCTN2 (dynactin subunit 2)
- DSN1 (DSN1 component of MIS12 kinetochore complex)
- EML3 (EMAP like 3)
- EML4 (EMAP like 4)
- H3-3A (H3.3 histone A)
- H3-5 (H3.5 histone)
- H3-7 (H3.7 histone (putative))
- H3Y1 (H3.Y histone 1)
- H3Y2 (H3.Y histone 2)
- KIF14 (kinesin family member 14)
- KIF18A (kinesin family member 18A)
- KIFC1 (kinesin family member C1)
- KNL1 (kinetochore scaffold 1)
- KPNB1 (karyopherin subunit beta 1)
- MAD1L1 (mitotic arrest deficient 1 like 1)
- MAPRE1 (microtubule associated protein RP/EB family member 1)
- MIS12 (MIS12 kinetochore complex component)
- NSL1 (NSL1 component of MIS12 kinetochore complex)
- NUDC (nuclear distribution C, dynein complex regulator)
- NUF2 (NUF2 component of NDC80 kinetochore complex)
- NUP62 (nucleoporin 62)
- PIBF1 (progesterone immunomodulatory binding factor 1)
- PINX1 (PIN2 (TERF1) interacting telomerase inhibitor 1)
- PMF1 (polyamine modulated factor 1)
- PSRC1 (proline and serine rich coiled-coil 1)
- RAB11A (RAB11A, member RAS oncogene family)
- RAB24 (RAB24, member RAS oncogene family)
- RB1 (RB transcriptional corepressor 1)
- RMDN1 (regulator of microtubule dynamics 1)
- RRS1 (regulator of ribosome synthesis 1)
- SEH1L (SEH1 like nucleoporin)
- SGO1 (shugoshin 1)
- SKA2 (spindle and kinetochore associated complex subunit 2)
- SPC24 (SPC24 component of NDC80 kinetochore complex)
- SPC25 (SPC25 component of NDC80 kinetochore complex)
- SPDL1 (spindle apparatus coiled-coil protein 1)
- TEX14 (testis expressed 14, intercellular bridge forming factor)
- TTK (TTK protein kinase)
- VPS4A (vacuolar protein sorting 4 homolog A)
- VPS4B (vacuolar protein sorting 4 homolog B)
- ZNF207 (zinc finger protein 207)
- ZW10 (zw10 kinetochore protein)
- ZWINT (ZW10 interacting kinetochore protein)

GO term: metaphase chromosome alignment
A chromosome localization process whereby chromosomes are positioned in a specific order and orientation at the metaphase plate (spindle equator), during chromosome segregation. This alignment ensures that each daughter cell will receive the correct number of chromosomes during cell division.
Identifier: GO:0051310
Parent terms: is a chromosome localization; part of nuclear chromosome segregation
Child terms with annotated genes: mitotic metaphase chromosome alignment (62); attachment of spindle microtubules to kinetochore (35); meiotic metaphase chromosome alignment (2)
